Organism: Homo sapiens
Source: Harmonizome dataset GO Biological Process Annotations 2015
Set type: biological process

Genes (54):
- ACP5 (acid phosphatase 5, tartrate resistant)
- ADAM17 (ADAM metallopeptidase domain 17)
- C5AR1 (complement C5a receptor 1)
- CAMP (cathelicidin antimicrobial peptide)
- CARD9 (caspase recruitment domain family member 9)
- CD36 (CD36 molecule (CD36 blood group))
- CHGA (chromogranin A)
- CRP (C-reactive protein)
- DEFA3 (defensin alpha 3)
- DEFB1 (defensin beta 1)
- DROSHA (drosha ribonuclease III)
- FCN2 (ficolin 2)
- FGR (FGR proto-oncogene, Src family tyrosine kinase)
- GBP2 (guanylate binding protein 2)
- GPR15LG (G protein-coupled receptor 15 ligand)
- H2BC11 (H2B clustered histone 11)
- H2BC12 (H2B clustered histone 12)
- H2BC21 (H2B clustered histone 21)
- HLA-E (major histocompatibility complex, class I, E)
- IL12A (interleukin 12A)
- IL27RA (interleukin 27 receptor subunit alpha)
- IL6 (interleukin 6)
- LBP (lipopolysaccharide binding protein)
- LOC102724334 (histone H2B type F-S-like)
- LTA (lymphotoxin alpha)
- MBL2 (mannose binding lectin 2)
- MMP7 (matrix metallopeptidase 7)
- MYD88 (MYD88 innate immune signal transduction adaptor)
- MYO1F (myosin IF)
- NOD1 (nucleotide binding oligomerization domain containing 1)
- NOD2 (nucleotide binding oligomerization domain containing 2)
- P2RX7 (purinergic receptor P2X 7)
- PGLYRP1 (peptidoglycan recognition protein 1)
- PGLYRP2 (peptidoglycan recognition protein 2)
- PGLYRP3 (peptidoglycan recognition protein 3)
- PGLYRP4 (peptidoglycan recognition protein 4)
- PLA2G1B (phospholipase A2 group IB)
- PLA2G2A (phospholipase A2 group IIA)
- PLD1 (phospholipase D1)
- REG3G (regenerating family member 3 gamma)
- RIPK2 (receptor interacting serine/threonine kinase 2)
- RNASE3 (ribonuclease A family member 3)
- RNASE7 (ribonuclease A family member 7)
- RPL39 (ribosomal protein L39)
- SEH1L (SEH1 like nucleoporin)
- SPACA3 (sperm acrosome associated 3)
- SSC5D (scavenger receptor cysteine rich family member with 5 domains)
- TBK1 (TANK binding kinase 1)
- TIRAP (TIR domain containing adaptor protein)
- TLR2 (toll like receptor 2)
- TNF (tumor necrosis factor)
- TNFAIP8 (TNF alpha induced protein 8)
- TNFRSF14 (TNF receptor superfamily member 14)
- TNFSF8 (TNF superfamily member 8)

Gene list: defense response to gram-positive bacterium
Reactions triggered in response to the presence of a Gram-positive bacterium that act to protect the cell or organism. (Gene Ontology, GO_0050830)
Link: http://amigo.geneontology.org/amigo/term/GO:0050830
